# mitophagy

Organism: Candida parapsilosis CDC317
Source: Gene Ontology annotations
Aspect: biological process
Evidence codes: IEA electronic annotation

The selective autophagy process in which a mitochondrion is degraded by macroautophagy.

Genes annotated directly (3):
- ATG1 (serine/threonine protein kinase): acts upstream of or within, IEA
- CPAR2_500450 (uncharacterized protein): acts upstream of or within, IEA
- SNX4 (Snx4p): acts upstream of or within, IEA

Identifier: GO:0000423
Synonyms: macromitophagy
Parent terms: is a autophagy of mitochondrion; is a macroautophagy
